Set: E4F1
Species: Homo sapiens
Database: Enrichr library BioPlex 2017
Set type: proteins that physically interact with the named protein or belong to its complex
Resource: http://bioplex.hms.harvard.edu/

Genes (59):
ZBTB24, RPF1, MRPS2, SF3B1, ZCCHC9, MOV10, RPL19, DDX21, H2AC11, ZNF70, ZNF574, MRPS18C, RPS3A, GZF1, RPS16, ZC3H8, ABT1, ZNF579, MRPS33, NSA2, H1-1, LARP7, TRIM71, STAU2, HIC2,
MRPS35, RPS27A, MRPS9, SURF6, RPL26, ZNF638, MRPS5, UBE2O, MRPS11, DKC1, MRPS31, MRPS23, ZSCAN25, CSNK2A1, RPL26L1, YBX3, RPL36AL, RPS24, UPF1, C1QBP, MRPS7, EFEMP1, MRPS24, PTCD3, DAP3,
RPS8, LTBP4, MRPS22, XAGE1A, ZNF770, YBX1, VWCE, ZBTB11, ZNF771
